microRNA set: inositol 1,3,4,5 tetrakisphosphate binding (GO:0043533)
Species: Mus musculus
Database: miEAA, GO Annotations indirect mature

microRNAs (15):
mmu-miR-3097-5p mmu-miR-743b-3p mmu-miR-743a-3p mmu-miR-329-3p mmu-miR-181a-5p mmu-miR-362-3p mmu-miR-124-3p mmu-miR-149-5p mmu-miR-24-3p mmu-miR-466m-3p mmu-miR-26a-5p mmu-miR-34b-5p mmu-miR-340-5p mmu-miR-466o-3p mmu-miR-466i-3p
